Pathway: ether lipid metabolic pathway
Species: Rattus norvegicus
Database: Rat Genome Database Pathway Ontology annotations
Description: Those metabolic reactions involving ether lipids, lipid molecules in which one or several of the carbons on glycerol has an ether linkage to an alkyl chain. Ether lipids are constituents of cell membrane; some metabolites could act as signaling second messengers or carry out antioxidant functions.
Identifier: PW:0001138
Parent terms: is a lipid metabolic pathway
Evidence codes: IEA electronic annotation

Genes annotated directly: IEA from KEGG (34):
Pla2g2f, Plpp3, Lpcat4, Chpt1, Pla2g2a, Lpcat1, Plb1, Pla2g2c, Pla2g6, Pafah1b1, Pla2g12b, Plpp2, Enpp2, Pla2g3, Pld1, Pla2g10, Pla2g4b, Pla2g2d, Pla2g7, Pla2g4a, Plpp1, Pld2, Pla2g4e, Enpp6, Pla2g1b,
Pafah2, Pafah1b3, Cept1, Lpcat2, Pla2g4f, Agps, Pla2g5, Pafah1b2, Pla2g12a
